GO term: positive regulation of timing of catagen
Species: Sus scrofa
Database: Gene Ontology annotations
Description: Any process that activates or increases the frequency, rate or extent of timing of catagen, the regression phase of the hair cycle.
Identifier: GO:0051795
Parent terms: is a positive regulation of hair follicle maturation; is a regulation of timing of catagen
Regulates: positively regulates catagen
Aspect: biological process
Evidence codes: IEA electronic annotation; ISS sequence or structural similarity

Genes annotated directly (2):
- GAL (galanin and GMAP prepropeptide): involved in, IEA
- TGFB2 (transforming growth factor beta 2): involved in, ISS
